Structure: mesenchymal layer of dorsal pelvic urethra of female
Species: Mus musculus
Database: Alliance of Genome Resources curated wild-type expression
Identifier: EMAPA:31554
Parent terms: part of mesenchymal layer of pelvic urethra of female
Child terms with annotated genes: muscularis mucosa of dorsal pelvic urethra of female (28); lamina propria of dorsal pelvic urethra of female (37); submucosa of dorsal pelvic urethra of female (29)
Aspect: anatomical structure

Genes expressed here (50):
- Acta2 (actin alpha 2, smooth muscle, aorta): (TS25, RNA in situ)
- Actg2 (actin, gamma 2, smooth muscle, enteric): (TS25, RNA in situ)
- Adgre1 (adhesion G protein-coupled receptor E1): (TS25, RNA in situ)
- Axin2 (axin 2): (TS25, RNA in situ)
- Bambi (BMP and activin membrane-bound inhibitor): (TS23, RNA in situ)
- Bmp2 (bone morphogenetic protein 2): (TS25, RNA in situ)
- Cd44 (CD44 antigen): (TS27, RNA in situ); (TS25, RNA in situ)
- Ddr2 (discoidin domain receptor family, member 2): (TS25, RNA in situ)
- Dnmt1 (DNA methyltransferase 1): (TS26, RNA in situ); (TS27, RNA in situ); 2 more
- Dnmt3a (DNA methyltransferase 3A): (TS27, RNA in situ); (TS23, RNA in situ); 3 more
- Dnmt3b (DNA methyltransferase 3B): (TS24, RNA in situ); (TS23, RNA in situ)
- Eaf2 (ELL associated factor 2): (TS25, RNA in situ)
- Elf3 (E74-like factor 3): (TS25, RNA in situ)
- Ets1 (Ets proto-oncogene 1, transcription factor): (TS25, RNA in situ)
- Etv1 (ets variant 1): (TS25, RNA in situ)
- Fgf9 (fibroblast growth factor 9): (TS25, RNA in situ)
- Foxf1 (forkhead box F1): (TS25, RNA in situ)
- Frzb (frizzled-related protein): (TS25, RNA in situ)
- Fzd7 (frizzled class receptor 7): (TS25, RNA in situ)
- Gata2 (GATA binding protein 2): (TS25, RNA in situ)
- Hoxa13 (homeobox A13): (TS23, RNA in situ)
- Ilf3 (interleukin enhancer binding factor 3): (TS25, RNA in situ)
- Itga4 (integrin alpha 4): (TS25, RNA in situ)
- Jag1 (jagged 1): (TS25, RNA in situ)
- Kdm1a (lysine (K)-specific demethylase 1A): (TS23, RNA in situ); (TS24, RNA in situ); 1 more
- Lef1 (lymphoid enhancer binding factor 1): (TS25, RNA in situ)
- Mbd2 (methyl-CpG binding domain protein 2): (TS25, RNA in situ)
- Mif (macrophage migration inhibitory factor (glycosylation-inhibiting factor)): (TS25, RNA in situ)
- Pdgfrb (platelet derived growth factor receptor, beta polypeptide): (TS25, RNA in situ)
- Pelo (pelota mRNA surveillance and ribosome rescue factor): (TS25, RNA in situ)
- Ptk2 (PTK2 protein tyrosine kinase 2): (TS25, RNA in situ)
- Rac1 (Rac family small GTPase 1): (TS25, RNA in situ)
- Rgs5 (regulator of G-protein signaling 5): (TS25, RNA in situ)
- Rnf187 (ring finger protein 187): (TS25, RNA in situ)
- Ror1 (receptor tyrosine kinase-like orphan receptor 1): (TS25, RNA in situ)
- Rspo2 (R-spondin 2): (TS25, RNA in situ)
- Rspo4 (R-spondin 4): (TS25, RNA in situ)
- Snai1 (snail family zinc finger 1): (TS25, RNA in situ)
- Snai2 (snail family zinc finger 2): (TS25, RNA in situ)
- Srd5a2 (steroid 5 alpha-reductase 2): (TS25, RNA in situ)
- Twist1 (twist basic helix-loop-helix transcription factor 1): (TS25, RNA in situ)
- Twist2 (twist basic helix-loop-helix transcription factor 2): (TS25, RNA in situ); (TS24, RNA in situ)
- Wnt11 (WNT family member 11): (TS25, RNA in situ)
- Wnt2 (WNT family member 2): (TS25, RNA in situ)
- Wnt2b (wingless-type MMTV integration siteWNT): (TS25, RNA in situ)
- Wnt3a (WNT family member 3A): (TS25, RNA in situ)
- Wnt5a (WNT family member 5A): (TS25, RNA in situ)
- Wnt5b (WNT family member 5B): (TS25, RNA in situ)
- Wnt9a (WNT family member 9A): (TS25, RNA in situ)
- Zeb2 (zinc finger E-box binding homeobox 2): (TS25, RNA in situ)
